Organism: Rattus norvegicus
Source: Gene Ontology annotations
Aspect: biological process
Evidence codes: IDA direct assay; ISO sequence orthology

Genes annotated directly (3):
- Scp2 (sterol carrier protein 2): involved in, ISO
- Stard3 (StAR-related lipid transfer domain containing 3): acts upstream of or within, ISO
- Hsd3b1 (hydroxy-delta-5-steroid dehydrogenase, 3 beta- and steroid delta-isomerase 1): involved in, IDA PMID:1955079; ISO

GO term: progesterone biosynthetic process
The chemical reactions and pathways resulting in the formation of progesterone, a steroid hormone produced in the ovary which prepares and maintains the uterus for pregnancy. Also found in plants.
Identifier: GO:0006701
Synonyms: progesterone anabolism; progesterone biosynthesis; progesterone formation; progesterone synthesis
Parent terms: is a C21-steroid hormone biosynthetic process; is a ketone biosynthetic process; is a progesterone metabolic process; is a olefinic compound biosynthetic process
